Organism: Mus musculus
Source: miEAA, miRWalk GO mature

microRNAs (6):
mmu-miR-146a-5p, mmu-miR-17-5p, mmu-miR-190a-5p, mmu-miR-19b-3p, mmu-miR-425-5p, mmu-miR-541-5p

microRNA set: GO0045060 negative thymic t cell selection
